Organism: Mus musculus
Source: singleCellBase
Tissue: Testicle

Markers, PMID 31243281 (5):
- Etv5 (ets variant 5)
- Id4 (inhibitor of DNA binding 4)
- Lhx1 (LIM homeobox protein 1)
- Nanos2 (nanos C2HC-type zinc finger 2)
- Ret (ret proto-oncogene)

Cell type: Postnatal ssc, Testicle
Papers: Developmental kinetics and transcriptome dynamics of stem cell specification in the spermatogenic lineage
